MYOZ1 (Homo sapiens): relations recorded in MSigDB transcription factor motif sets

MYOZ1 has its expression controlled by EBF2; KLF12; MAZ; MEF2A; REPIN1.